Gene list: pgf2alpha
Species: Homo sapiens
Database: Harmonizome dataset GeneRIF Biological Term Annotations
Set type: biological term
Association: gene-biological term associations from literature-supported statements describing functions of genes
Measurement: association by literature curation

Genes (22):
PTGDR2, GJA1, OXT, F2RL1, RCAN2, AKR1C3, CREB1, PLA2G6, ADM, RCAN1, CXCL8, PRKCA, AKR1B1, OXTR, RCAN3, NR4A1, HGF, PTGS2, ATF1, PTGFR, CBR1, MUC5AC
